Organism: Rattus norvegicus
Source: Gene Ontology annotations
Aspect: molecular function
Evidence codes: IEA electronic annotation; ISO sequence orthology; ISS sequence or structural similarity

Genes annotated directly (2):
- Gal (galanin and GMAP prepropeptide): enables, ISS; IEA; ISO
- Spx (spexin hormone): enables, ISS; ISO

GO term: type 3 galanin receptor binding
Binding to a type 3 galanin receptor.
Identifier: GO:0031766
Parent terms: is a galanin receptor binding
